Organism: Homo sapiens
Source: Probes & Drugs

Targets (7):
- ALDH1A1 (aldehyde dehydrogenase 1 family member A1): biochemical pActivity 4.4
- CYP2C9 (cytochrome P450 family 2 subfamily C member 9): biochemical pActivity 4.6
- CYP2D6 (cytochrome P450 family 2 subfamily D member 6 (gene/pseudogene)): biochemical pActivity 4.8
- CYP3A4 (cytochrome P450 family 3 subfamily A member 4): biochemical pActivity 4.5
- KMT2A (lysine methyltransferase 2A): biochemical pActivity 4.4
- MEN1 (menin 1): biochemical pActivity 4.4
- TACR2 (tachykinin receptor 2): biochemical pActivity 8.6

Compound: GR 159897
